Compound: ebastine
Species: Homo sapiens
Database: DrugCentral

Targets (32):
- ABCB1 (ATP binding cassette subfamily B member 1): pIC50 5.82; transporter
- ACHE (acetylcholinesterase (Yt blood group)): pIC50 5.126; enzyme
- ADORA3 (adenosine A3 receptor): pKi 5.743; gpcr
- ADRA1D (adrenoceptor alpha 1D): pKi 6.06; gpcr
- ADRA2A (adrenoceptor alpha 2A): pKi 6.506; gpcr
- ADRA2B (adrenoceptor alpha 2B): pKi 6.472; gpcr
- ADRA2C (adrenoceptor alpha 2C): pKi 7.397; gpcr
- ADRB3 (adrenoceptor beta 3): pKi 5.719; gpcr
- CHRM1 (cholinergic receptor muscarinic 1): pIC50 5.96; gpcr
- CHRM2 (cholinergic receptor muscarinic 2): pKi 6.554; gpcr
- CHRM3 (cholinergic receptor muscarinic 3): pKi 6.863; gpcr
- CHRM4 (cholinergic receptor muscarinic 4): pKi 6.937; gpcr
- CHRM5 (cholinergic receptor muscarinic 5): pKi 6.615; gpcr
- DRD1 (dopamine receptor D1): pKi 6.224; gpcr
- DRD2 (dopamine receptor D2): pIC50 7.21; gpcr
- DRD3 (dopamine receptor D3): pKi 7.384; gpcr
- DRD4 (dopamine receptor D4): pKi 6.341; gpcr
- EGFR (epidermal growth factor receptor): pIC50 6.253; kinase
- ERBB2 (erb-b2 receptor tyrosine kinase 2): pIC50 5.976; kinase
- FYN (FYN proto-oncogene, Src family tyrosine kinase): pIC50 6.091; kinase
- HRH1 (histamine receptor H1): antagonist; mechanism of action; pKi 8; gpcr
- HRH2 (histamine receptor H2): pKi 5.543; gpcr
- HTR1A (5-hydroxytryptamine receptor 1A): pIC50 7.33; gpcr
- HTR2A (5-hydroxytryptamine receptor 2A): pKi 7.588; gpcr
- HTR2B (5-hydroxytryptamine receptor 2B): pKi 6.701; gpcr
- HTR2C (5-hydroxytryptamine receptor 2C): pKi 6.905; gpcr
- HTR6 (5-hydroxytryptamine receptor 6): pKi 5.991; gpcr
- KCNH2 (potassium voltage-gated channel subfamily H member 2): pIC50 6.55; ion channel
- SLC6A2 (solute carrier family 6 member 2): pKi 6.341; transporter
- SLC6A3 (solute carrier family 6 member 3): pKi 7.106; transporter
- SLC6A4 (solute carrier family 6 member 4): pKi 6.185; transporter
- TACR2 (tachykinin receptor 2): pKi 6.191; gpcr
